# Epr

Organism: Caenorhabditis elegans
Source: Alliance of Genome Resources curated wild-type expression

embryonic cell

Genes expressed here (14):
- rsks-1 (Ribosomal protein S6 kinase beta): (Nematoda Life Stage, in situ reporter) PMID:11997343
- gsr-1 (Glutathione reductase, mitochondrial): (Nematoda Life Stage, in situ reporter) PMID:27117030
- nhr-79 (Nuclear hormone receptor family member nhr-79;Nuclear receptor domain-containing protein): (Nematoda Life Stage, in situ reporter) PMID:11997343
- F53H8.3 (Major facilitator superfamily (MFS) profile domain-containing protein): (Nematoda Life Stage, in situ reporter) PMID:11997343
- F22B7.9 (uncharacterized protein): (Nematoda Life Stage, in situ reporter) PMID:7581455
- smp-1 (Sema domain-containing protein;Semaphorin-1A): (Nematoda Life Stage, in situ reporter) PMID:11959817
- elt-2 (Transcription factor elt-2): (Nematoda Life Stage, in situ reporter) PMID:9659934; (Nematoda Life Stage, RNA in situ) PMID:9659934; 1 more
- tbx-9 (T-box transcription factor tbx-9): (Nematoda Life Stage, in situ reporter) PMID:15102704
- ceh-13 (Homeobox protein ceh-13): (Nematoda Life Stage, immunohistochemistry) PMID:10068646; (Nematoda Life Stage, immunohistochemistry) PMID:9334268
- unc-32 (V-type proton ATPase 116 kDa subunit a 1): (Nematoda Life Stage, in situ reporter) PMID:7581455
- tbx-8 (T-box transcription factor tbx-8): (Nematoda Life Stage, in situ reporter) PMID:15102704
- med-1 (GATA-type domain-containing protein): (Nematoda Life Stage, in situ reporter) PMID:11463373
- pha-4 (Defective pharyngeal development protein 4): (Nematoda Life Stage, immunohistochemistry) PMID:9649499
- hlh-2 (Helix-loop-helix protein hlh-2): (Nematoda Life Stage, immunohistochemistry) PMID:9187144

Identifier: WBbt:0006547
Parent terms: is a E lineage cell; is a embryonic cell
